Gene list: COLO679
Species: Homo sapiens
Database: Harmonizome dataset CCLE Cell Line Gene Expression Profiles
Set type: cell line
Association: gene-cell line associations by differential expression of gene across cell lines
Measurement: gene expression by microarray

High expression (379):
DCSTAMP, CATSPERD, MUC7, TAF7L, DNASE2B, OTUD7B, BCL2L13, ATP6V1E1, ALG12, GDF11, ACO2, FASTKD2, CRELD2, TBX1, DESI1, AKAP6, THEM4, DGKI, AMZ2P1, ELMO2, PRKAR1B, TRMU, SLC5A4, TMEM255A, PIM3,
GNB1L, NPL, NPAS1, COL11A2, HSD3B2, LOC157273, CDC45, PRAME, TYW5, BBS5, CLN8, LMF1, SNU13, COPA, COL9A3, KLHL22, YJEFN3, SLC37A3, PSTK, HOXA-AS3, NPLOC4, ATP5MC3, CECR7, BAALC, EGR3,
NRP2, RELL1, PPM1F, ST8SIA1, TBXA2R, DCT, NPY6RP, ITGA9, BCL9, UCN2, MCAM, ETV3, BIN3, PSMB4, PHF5A, TEAD1, CA5BP1, SLITRK2, RCAN1, GPR155, IMMP2L, GXYLT1, MRPS6, CHM, TRMT2A,
LOC151121, PI4KA, SOX5, LAMA4, ZNF280B, GJB1, IGSF8, FMN2, THBS2, GYPC, S100B, SORCS1, TNIK, BIRC7, CHD4, HSPA6, PLN, NHEG1, MC1R, STRA6, AP1S2, P2RX6, MRPL12, NDUFS1, TRNP1,
ZNF800, YDJC, PACSIN2, TRIM48, SNTB1, IL1RAPL1, MPZ, RPP30, FOXD3, KIF17, OAF, GSTO1, MED15, HDDC2, ECM1, CTSB, ZKSCAN1, SLC35B4, RLBP1, ALG6, ZCCHC17, PIP4P2, SOX8, TYR, TOMM40L,
TMEM67, SETD9, NPPC, SCML4, TOP3B, SERPINA3, UBE2L3, KCNAB1, KLF9, GRIA4, PTPA, ANKRD7, LOC93432, UFD1, THAP7, FASTKD4, ZNF280A, LMLN, INPP5F, TRPM3, EDN3, MCMDC2, TNFRSF4, SNTG1, RXRG,
SLC5A6, LYRM9, MAPK1, GAPDH, PLP1, MBP, ESS2, TMEM182, SCARF2, ETV5, NID1, SH2B3, GLMP, NRG3, KANK1, CHST11, SDHC, COMT, WDR46, MTERF1, MRPL24, ADCY1, HIC2, FASTKD1, ARPC1B,
FYN, RNF125, USP53, VAC14, LAMA1, TMC6, MAF, KREMEN1, APOLD1, UBXN2A, POLR3H, OSTM1, SLC66A1, MYOZ2, SLC20A1, LOC388780, PCBP4, TANGO2, NEFH, PRSS33, IFI16, MKLN1, GPM6B, MIEF1, SEMA3G,
CD63, ASNSD1, ASAH1, TGDS, GATA4, SLC25A13, ITGA10, HTN1, ALS2, TACO1, MMP1, G3BP2, CADM4, ANKRD54, INVS, SPRY4, PNLIP, GAREM1, SYNPO2L, ANO4, POLR2F, EGFEM1P, GPR3, ENTHD1, DPYS,
LRWD1, SHTN1, ARMC9, S100A1, NMNAT1, RPL23AP32, CRKL, ORMDL1, TRAF1, CTLA4, TOR1AIP1, SLC25A40, GRIK2, RMDN2, TCN1, ZNF697, MIMS1, ARHGEF11, SDF2L1, RXYLT1, TSPAN11, GNS, VGF, DLX1, WDR12,
TMX4, SCARB2, SNAP29, DAAM2, GAPDHS, EPHA3, SGK1, SEMA4C, ACSL3, PPIL2, VAT1, PEX19, SLC25A51, C10orf90, C3AR1, UBL3, OAZ3, B3GAT3, UTP20, LSAMP, SLC13A3, SOAT1, RHOQ, GALE, PIK3R1,
CNIH3, CPA2, ZNF74, SYN3, BOLA3, PKNOX2, OLIG2, PMP2, ACP5, ERO1B, BOLA1, SCAMP3, UBE2M, SNRPB2, HIRA, BRD1, DGCR11, SIRAL2, TRPM8, ADAM23, SLC45A2, LINC00326, PECR, QDPR, KLHL27,
TIMM10B, MTX2, DUSP4, PIP5K1A, SELENOO, PLEKHB1, DLL3, TRIM51, GAS7, MMP17, RPS19BP1, ZC3HAV1L, LINC00052, LINC02875, INPP1, MYH7, NTRK1, LZTR1, ITGB3, ZFR2, STAG3, CMC2, RTN4IP1, NCK2, UBAP2L,
CNTN5, HTR7, ZNF365, CAPN3, A2M, ATOX1, ABTB2, TBC1D16, TIMM50, SLC7A8, MDH2, ZFYVE27, OXLD1, MITF, ENPP1, LOXL4, MCOLN1, TMEM87B, BAIAP2L2, ENDOD1, POMGNT1, CYREN, MRO, BCAS3, STXBP5,
LSM10, SFT2D2, SLC18A1, GLRX2, ATXN10, NCSTN, HIBADH, TIGAR, RGS5, PABPC5, LINC00520, PMEL, WDR91, LINC02905, ATP6V1F, SMIM2-AS1, NDUFS2, ANKRD45, STRIP2, BCS1L, PRKG2, FOXRED2, TPMT, ATP10B, IL24,
ENOX2, MAGED2, TTI1, MECR

Low expression (213):
KLHL34, SIX5, ZNF48, RING1, TRA2A, LOC100507033, ICE2, BRINP2, MFAP1, AVP, LOC100506557, TMOD3, ZC3HAV1, SPSB3, GPT2, USH1C, PRDX1, C7, MSL1, LMTK3, ZBTB3, CHIC2, MYL6, PIM1, KLHDC2,
SLC9A5, SRP14, ZNF678, CCR7, PHF2, ZNF44, GALNT9, ANGPTL1, LINC01554, TREM1, CCDC117, CARMIL2, IGSF5, PSME1, MIR29C, PRR29, FCHSD2, AVEN, LOC100294362, ELK4, ZNF33B, SRL, C1orf35, RTF1, MYH9,
CFAP299, HCLS1, WDR70, CHRNE, KLRC3, PEX2, ONECUT3, FBXO34, MCUB, GDF10, LTK, TRAPPC9, INSL3, ETS2, ZNF718, KNSTRN, RACGAP1P1, ZNF777, TMSB4Y, SPPL2A, AQR, BAIAP3, LOC100506125, SOCS1, KASH5,
RXFP2, C2orf68, LOC283887, DNAAF1, CDC37L1, SLC25A34, RBM4B, KIF25, CCNY, SIAH2, PDX1, ITGAX, VSIG2, MMP11, ZFP90, PROZ, SSBP3, LINC03122, LRIG2, OOEP, B2M, MACROH2A2, EAPP, FBXO39, PABPC1L2B,
KRT32, ADK, RIPPLY3, HMGCLL1, TNFRSF10A-DT, SLC12A6, UBE2QL1, APLP2, DNAAF2, LRRC37A5P, CCL7, DNAJC17, ATOSA, MYF5, TSTD2, FAM161B, SEMA3F, ARL8A, KHDC3L, CXCR6, ZNF823, NECTIN4, TBATA, STAT5B, INO80,
FAM90A1, CUL2, GFRA3, ZNF440, MYO1A, EIF4ENIF1, RMND5B, MARCHF8, UBALD1, LOC643923, ENPP7, WNT3, GPR87, RET, NSUN6, ZNF414, TRAV16, JSRP1, SLC39A5, KRT81, PYM1, ZNF573, NFAM1, N4BP3, FGF21,
TRPM7, MAPKAPK2, IL32, KHDC1L, MMP26, CHP2, MAST1, PPP1R14D, MAPK6, DMBX1, PODN, CD8B, MYBPC3, LINC02878, C4BPB, C15orf62, ZNF709, BRD8, DLK1, SLC35A3, F10, SPG11, OIT3, CSRP3, PTH1R,
SYNGAP1, INSIG2, CYP11B1, KRABD5, IQGAP1, TP53BP1, CCDC120, EPC1, FAN1, BPESC1, TNIP1, CFDP1, FAM216B, CDH5, RASIP1, MYEOV, CYP1B1-AS1, COQ7, YY1, KRT83, SLC30A3, IBA57, EXD3, YWHAH, PAFAH1B2,
LPCAT4, KATNBL1, IQCN, RIMS4, PLPP6, CES1P1, IL36R, ARPP19, IDNK, C6orf118, CLUHP3, TRIM17, ABHD1
